MHC CLASS II DEFICIENCY 5
Homo sapiens, Rat Genome Database disease ontology annotations

An autosomal recessive disorder characterized by defective cell surface expression of class II HLA molecules on the surface of peripheral blood B cells, monocytes, and activated T cells. Caused by homozygous mutation in the RFX5 gene on chromosome 1q21.

Identifier: DOID:9009174
Synonyms: Bare Lymphocyte Syndrome Type 2, Complementation Group E; BARE LYMPHOCYTE SYNDROME, TYPE II, COMPLEMENTATION GROUP E; MHC2D5
Parent terms: is a MHC class II deficiency
Evidence codes: IAGP association of genotype and phenotype

Genes annotated directly (1):
- RFX5 (regulatory factor X5): IAGP from OMIM
